# hindlimb morphogenesis

Organism: Homo sapiens
Source: Gene Ontology annotations
Aspect: biological process
Evidence codes: IEA electronic annotation; ISS sequence or structural similarity

The process in which the anatomical structures of the hindlimb are generated and organized.

Genes annotated directly (1):
- TFAP2B (transcription factor AP-2 beta): involved in, ISS; IEA

Further genes annotated to more specific terms (9):
OSR2, RARG, OSR1, WNT7A, AFF3, ZBTB16, TBX4, TWIST1, PITX1

Identifier: GO:0035137
Parent terms: is a limb morphogenesis
Child terms with annotated genes: embryonic hindlimb morphogenesis (9)
